GO term: positive regulation of renal water transport
Species: Bos taurus
Database: Gene Ontology annotations
Description: Any process that activates or increases the frequency, rate or extent of renal water transport.
Identifier: GO:2001153
Parent terms: is a positive regulation of transport; is a positive regulation of multicellular organismal process; is a regulation of renal water transport
Regulates: positively regulates renal water transport
Aspect: biological process
Evidence codes: IEA electronic annotation

Genes annotated directly (1):
- INPP5K (inositol polyphosphate-5-phosphatase K): involved in, IEA
